Organism: Homo sapiens
Source: Enrichr library Virus-Host PPI P-HIPSTer 2020
Set type: human proteins that interact, or are predicted to interact, with a virus or viral protein
Resource: http://phipster.org/

Genes (259):
A8MT79, ACTA1, ACTB, ACTBL2, ACTG1, ACTN1, ACTN4, ADGRL1, ADRB2, AFG2B, AHCY, ALPK2, ALPK3, AMPH, AP2A1, AP2B1, APC, APP, ARHGEF4, ARRB2, ATM, AZGP1, B2M, BAG3, BAIAP2L2,
BRCA1, BTN3A1, BTN3A2, BTNL10P, C19orf38, CADM2, CALR, CAND1, CD1A, CD1B, CD1C, CD1D, CD200R1, CD300LG, CD7, CD86, CD8A, CDK2, CHD3, COPB1, CSE1L, CSNK2A1, CTNNB1, CTTN, CUL3,
DCP1A, DGKK, DTX2, EGFR, ELAVL1, EP300, ERBB2, ESR1, EZR, FCGRT, FCHSD2, FCRL1, FCRL2, FCRL3, FCRL4, FCRL5, FCRLA, FGFRL1, FLNA, FN1, GANAB, GP6, GRB2, GSK3B, H2AC18,
H2AC20, H2AC7, H2AX, HAX1, HCLS1, HDAC1, HDGFL1, HEPACAM, HLA-A, HLA-B, HLA-C, HLA-DMA, HLA-DMB, HLA-DOA, HLA-DOB, HLA-DPA1, HLA-DPB1, HLA-DQA1, HLA-DQA2, HLA-DQB1, HLA-DQB2, HLA-DRA, HLA-DRB1, HLA-DRB3, HLA-DRB4,
HLA-DRB5, HLA-E, HLA-F, HLA-G, HLA-H, HSP90AA1, HSP90AB1, HSPA4, HSPA5, HSPA8, HTT, ICOSLG, IGF1R, IGSF1, IGSF5, IL18BP, IL1R2, IRS2, IRS4, ITGA4, ITGB1, KAZALD1, KIR2DL1, KIR2DL2, KIR2DL3,
KIR2DL5A, KIR2DL5B, KIR2DS1, KIR2DS2, KIR2DS3, KIR2DS4, KIR2DS5, KIR3DL2, KIR3DL3, KIR3DP1, KIR3DS1, KIR3DX1, LAIR2, LILRA1, LILRA3, LILRA4, LILRA5, LILRA6, LILRB1, LILRB2, LILRB4, LILRB5, LMTK3, LRIF1, MAGEA1,
MAGEA3, MAGEA4, MAGEA6, MATR3, MICA, MICALL2, MICB, MMS19, MR1, MSN, MYBBP1A, MYC, NBR1, NCOA6, NCOR2, NCR1, NCR3LG1, NDUFA9, NOS2, NPM1, NRG2, PAICS, PALLD, PCK1, PDGFRB,
PEX3, PFAS, PKM, PLCG1, PLEKHA6, PLEKHA7, PLS3, PRKDC, PSG4, PSG5, PSG6, PSG9, PSMD1, PSMD4, PTCRA, PTPRJ, RACK1, RAET1E, RAET1G, RAET1L, RING1, RPL19, RPL4, RXRA, SEC61A1,
SFN, SIGLEC15, SIGLECL1, SIRPA, SIRPG, SIRT1, SLAMF9, SMAD3, SNCA, SOX30, SPTAN1, SPTBN1, SQSTM1, SRC, STAB2, STAT1, STAT3, SUV39H1, TAP2, TAPBP, TAPBPL, TARS1, TP53, TRA, TRB,
TRBC1, TRBC2, TRDC, TRERF1, TRGC1, TRGC2, TRGV3, TRIB3, TRIM28, TTN, TUBB, UBC, UBE2D1, UBE2E1, UBL4B, UBQLN3, UBQLN4, ULBP1, ULBP2, ULBP3, UNC5A, VARS1, VCAM1, VCP, VSIG10,
VSTM1, YWHAB, YWHAE, YWHAG, YWHAH, YWHAQ, YWHAZ, ZNF292, ZNF512B

Set: Human betaherpesvirus 5 membrane glycoprotein UL18 (gene: UL18)
